# roof of mouth development

Organism: Danio rerio
Source: Gene Ontology annotations
Aspect: biological process
Evidence codes: IMP mutant phenotype; ISS sequence or structural similarity

The biological process whose specific outcome is the progression of the roof of the mouth from an initial condition to its mature state. This process begins with the formation of the structure and ends with the mature structure. The roof of the mouth is the partition that separates the nasal and oral cavities.

Genes annotated directly (8):
- loxl3b (lysyl oxidase like 3b): involved in, ISS
- med25 (mediator complex subunit 25): acts upstream of or within, IMP PMID:21427722
- smad5 (SMAD family member 5): acts upstream of or within, IMP PMID:22016187
- tcf21 (transcription factor 21): involved in, ISS
- crispld2 (cysteine rich secretory protein LCCL domain containing 2): acts upstream of or within, IMP PMID:22887593
- pdgfra (platelet-derived growth factor receptor, alpha polypeptide): acts upstream of or within, IMP PMID:18264099; IMP PMID:23861062
- wwp2 (WW domain containing E3 ubiquitin protein ligase 2): acts upstream of or within, IMP PMID:21427722
- loxl3a (lysyl oxidase like 3a): involved in, ISS

Further genes annotated to more specific terms (3):
nectin1a, tbx1, wnt11f2

Identifier: GO:0060021
Synonyms: palatum development
Parent terms: is a animal gross anatomical part developmental process
Child terms with annotated genes: secondary palate development (2); primary palate development (1)
